Organism: Mus musculus
Source: RegNetwork

Targets (8):
- Ldb1 (LIM domain binding 1)
- Ldb2 (LIM domain binding 2)
- Lhx4 (LIM homeobox protein 4)
- Pygo1 (pygopus 1)
- Ssbp2 (single-stranded DNA binding protein 2)
- Ssbp3 (single-stranded DNA binding protein 3)
- Ssbp4 (single stranded DNA binding protein 4)
- Zfp446 (zinc finger protein 446)

Regulator: Isl2 (insulin related protein 2 (islet 2))
